microRNA set: POM121
Species: Homo sapiens
Database: miEAA, NPInter precursor

microRNAs (3):
- hsa-mir-320a
- hsa-mir-222
- hsa-mir-30c-1
